GO term: histone decrotonylase activity
Species: Bos taurus
Database: Gene Ontology annotations
Description: Catalysis of the reaction: H2O + N6-(2E)-butenoyl-L-lysyl-[histone] = (2E)-2-butenoate + L-lysyl-[histone].
Identifier: GO:0160009
Parent terms: is a histone modifying activity; is a protein decrotonylase activity
Child terms with annotated genes: histone decrotonylase activity, NAD-dependent (1)
Aspect: molecular function
Evidence codes: IEA electronic annotation; ISS sequence or structural similarity

Genes annotated directly (4):
- HDAC1 (histone deacetylase 1): enables, ISS; IEA
- HDAC3 (histone deacetylase 3): enables, IEA
- HDAC8 (histone deacetylase 8): enables, IEA; ISS
- HDAC2 (histone deacetylase 2): enables, IEA

Further genes annotated to more specific terms (1):
SIRT1
